PMC2722219__F1
Homo sapiens, Harmonizome dataset PFOCR Pathway Figure Associations 2023

The TSC/mTOR signaling pathway (Pathway Figure Optical Character Recognition, )

Study: PMC2722219
Link: https://pfocr.wikipathways.org/figures/PMC2722219__F1.html
Set type: pathway

Genes (7):
IRS1, MTOR, NF1, PTEN, RHEB, TSC1, TSC2
